# Low Grade Lymphoma (neoplasm)

Organism: Homo sapiens
Source: DisGeNET, all sources
Class: Neoplastic Process

Score 0.3 or more (21):
BCL2, BCL6, BHMT, CASP10, CBS, CSF2, CSF3, CYP2E1, EPHX1, FPGS, HLA-DRB1, IFNA2, MTHFR, PRF1, SHMT1, TFRC, TYMS, RAD54L, BCL10, CHEK2, RAD54B

Score below 0.1, mostly text-mined (18):
- MYC (MYC proto-oncogene, bHLH transcription factor)
- TP53 (tumor protein p53)
- CD40LG (CD40 ligand)
- CD70 (CD70 molecule)
- CDKN1B (cyclin dependent kinase inhibitor 1B)
- IFI27 (interferon alpha inducible protein 27)
- PAEP (progestagen associated endometrial protein)
- PREP (prolyl endopeptidase)
- PSMD9 (proteasome 26S subunit, non-ATPase 9)
- SKP2 (S-phase kinase associated protein 2)
- CIB1 (calcium and integrin binding 1)
- ZNRD2 (zinc ribbon domain containing 2)
- DCTN6 (dynactin subunit 6)
- PTPN22 (protein tyrosine phosphatase non-receptor type 22)
- TMED7 (transmembrane p24 trafficking protein 7)
- TICAM2 (TIR domain containing adaptor molecule 2)
- TMED7-TICAM2 (TMED7-TICAM2 readthrough)
- H3P23 (H3 histone pseudogene 23)

UMLS: C0079747
